N2-acetyl-L-ornithine:2-oxoglutarate 5-transaminase activity
Arabidopsis thaliana, Gene Ontology annotations

Catalysis of the reaction: N(2)-acetyl-L-ornithine + 2-oxoglutarate = N-acetyl-L-glutamate 5-semialdehyde + L-glutamate.

Identifier: GO:0003992
Synonyms: N2-acetyl-L-ornithine:2-oxoglutarate 5-aminotransferase activity; N2-acetylornithine 5-aminotransferase activity
Parent terms: is a transaminase activity
Aspect: molecular function
Evidence codes: IBA biological aspect of ancestor; IEA electronic annotation; IGI genetic interaction; IMP mutant phenotype

Genes annotated directly (1):
- WIN1 (HOPW1-1-interacting 1): enables, IGI with SGD:S000005500 PMID:23321422; IMP PMID:23321422; IEA; IBA
